Carcharhinus porosus: curated Gene Ontology annotations
Source: UniProt-GOA
Evidence codes: ISS sequence or structural similarity

mitochondrial inner membrane (cellular component, GO:0005743)
- mt-cyb (Cytochrome b): located in, ISS
